Phenotype: increased protein localization to medial cortical node
Species: Schizosaccharomyces pombe
Database: PomBase single-locus phenotype annotations
Description: A cell phenotype in which the localization of a protein to the medial cortical nodes is increased in the vegetative growth phase of the life cycle.
Identifier: FYPO:0007156
Synonyms: increased protein localisation to medial cortical node; increased protein localization to medial cortical node during vegetative growth
Parent terms: is a abnormal protein localization to medial cortical node
Child terms with annotated genes: increased protein localization to medial cortical node during interphase (1)

Genes whose perturbation gives this phenotype (3):
- cdr2 (serine/threonine protein kinase Cdr2): cdr2delta (deletion, microscopy) PMID:29514920
- mid1 (anillin-related medial ring protein Mid1): mid1-(1-100)-(401-920) (partial_amino_acid_deletion, Not assayed or wild type, microscopy) PMID:22427686
- pom1 (DYRK family cell polarity protein kinase Pom1): pom1delta (deletion, microscopy) PMID:29514920
